PC(18:3(9Z,12Z,15Z)/22:5(4Z,7Z,10Z,13Z,16Z))
Homo sapiens, Harmonizome dataset HMDB Metabolites of Enzymes

Link: http://www.hmdb.ca/metabolites/HMDB08220
Set type: metabolite
Association: protein-metabolite associations by manual literature curation
Measurement: association by literature curation

Genes (77):
ABCB4, APOA5, ARFGAP1, ATP10A, ATP10B, ATP10D, ATP11A, ATP11B, ATP11C, ATP8A1, ATP8A2, ATP8B1, ATP8B2, ATP8B3, ATP8B4, ATP9A, BDH1, CEPT1, CHKA, CHPT1, CLC, LCAT, LPCAT1, LPCAT2, LPCAT3,
LRAT, LYPLA1, LYPLA2, MOGAT2, PCTP, PCYT1A, PCYT1B, PEBP1, PEBP4, PEMT, PITPNA, PITPNB, PITPNM1, PITPNM2, PITPNM3, PLA2G10, PLA2G12A, PLA2G12B, PLA2G15, PLA2G1B, PLA2G2A, PLA2G2C, PLA2G2D, PLA2G2E, PLA2G2F,
PLA2G3, PLA2G4A, PLA2G4B, PLA2G4C, PLA2G4D, PLA2G4E, PLA2G4F, PLA2G5, PLA2G6, PLB1, PLCD3, PLD1, PLD2, PLD3, PLD4, PLD6, PLSCR1, PLSCR2, PLSCR3, PLSCR4, PLSCR5, PLTP, PNPLA6, PTDSS1, SCGB1A1,
SGMS1, SGMS2
